Organism: Xenopus tropicalis
Source: Gene Ontology annotations
Aspect: molecular function
Evidence codes: IBA biological aspect of ancestor

Genes annotated directly (3):
- nrxn1 (neurexin 1): enables, IBA
- nrxn2 (neurexin 2): enables, IBA
- nrxn3 (neurexin 3): enables, IBA

GO term: neuroligin family protein binding
Binding to a member of the neuroligin protein family, neuronal cell surface proteins that mediate synapse formation.
Identifier: GO:0097109
Parent terms: is a signaling receptor binding
